Organism: Aspergillus nidulans FGSC A4
Source: Gene Ontology annotations
Aspect: molecular function
Evidence codes: IDA direct assay; IEA electronic annotation

Genes annotated directly (1):
- ppoA: enables, IDA PMID:24695832; IEA

GO term: linoleate 8R-lipoxygenase activity
Catalysis of the reaction: O2 + linoleate = (8R,9Z,12Z)-8-hydroperoxyoctadeca-9,12-dienoate.
Identifier: GO:0052878
Parent terms: is a oxidoreductase activity, acting on single donors with incorporation of molecular oxygen, incorporation of two atoms of oxygen
